Organism: Homo sapiens
Source: Enrichr library GlyGen Glycosylated Proteins 2022
Set type: proteins carrying a glycan
Resource: https://www.glygen.org/

Genes (28):
- SLC3A2 (solute carrier family 3 member 2)
- ITGB1 (integrin subunit beta 1)
- ITGA5 (integrin subunit alpha 5)
- ORM1 (orosomucoid 1)
- LIPA (lipase A, lysosomal acid type)
- UMOD (uromodulin)
- SERPINA4 (serpin family A member 4)
- LAMP2 (lysosome associated membrane protein 2)
- SERPINA3 (serpin family A member 3)
- PLG (plasminogen)
- PTPRF (protein tyrosine phosphatase receptor type F)
- F9 (coagulation factor IX)
- PTGDS (prostaglandin D2 synthase)
- FSHB (follicle stimulating hormone subunit beta)
- MMRN2 (multimerin 2)
- NPRL3 (NPR3 like, GATOR1 complex subunit)
- ORM2 (orosomucoid 2)
- CGA (glycoprotein hormones, alpha polypeptide)
- ADGRG6 (adhesion G protein-coupled receptor G6)
- HP (haptoglobin)
- APOD (apolipoprotein D)
- SERPING1 (serpin family G member 1)
- LPA (lipoprotein(a))
- GPI (glucose-6-phosphate isomerase)
- SERPINA1 (serpin family A member 1)
- KNG1 (kininogen 1)
- FOLR1 (folate receptor alpha)
- BTN1A1 (butyrophilin subfamily 1 member A1)

Gene list: G66088HZ
